microRNA set: endosome fission
Species: Homo sapiens
Database: miEAA, miRPathDB GO Biological process mature

microRNAs (3):
- hsa-miR-1-3p
- hsa-miR-651-3p
- hsa-miR-6828-5p
